# SWI/SNF complex

Organism: Canis lupus familiaris
Source: Gene Ontology annotations
Aspect: cellular component
Evidence codes: IBA biological aspect of ancestor; IEA electronic annotation

A SWI/SNF-type complex that contains 8 to 14 proteins, including both conserved (core) and nonconserved components; contains the ATPase product of the yeast SNF2 or mammalian SMARCA4/BAF190A/BRG1 gene, or an ortholog thereof.

Genes annotated directly (2):
- ARID1A (AT-rich interaction domain 1A): part of, IEA; IBA
- ARID1B (AT-rich interaction domain 1B): part of, IEA; IBA

Genes annotated directly: part of, IBA; IEA (8):
SMARCD3 PBRM1 SMARCC1 SMARCE1 SMARCC2 BICRAL ACTL6B BICRA

Genes annotated directly: part of, IEA (15):
A0A8I3PQD1, A0A8I3PQF5, A0A8I3Q2M8, A0A8I3Q811, A0A8I3Q9V1, ACTL6A, BCL11A, BCL11B, BCL7A, BCL7C, BRD9, SMARCB1, SMARCD1, SMARCD2, SS18

Identifier: GO:0016514
Synonyms: SWI-SNF complex
Parent terms: is a SWI/SNF superfamily-type complex
